Gene list: Autosomal Dominant Compelling Helio Ophthalmic Outburst Syndrome
Species: Homo sapiens
Database: Enrichr library PhenGenI Association 2021
Set type: genes mapped to variants associated with a trait
Resource: https://www.ncbi.nlm.nih.gov/gap/phegeni

Genes (73):
- AHCYP3 (adenosylhomocysteinase pseudogene 3)
- AKAP6 (A-kinase anchoring protein 6)
- ANO3 (anoctamin 3)
- APOOP5 (apolipoprotein O pseudogene 5)
- ASS1P10 (argininosuccinate synthetase 1 pseudogene 10)
- AUTS2 (activator of transcription and developmental regulator AUTS2)
- BRWD3 (bromodomain and WD repeat domain containing 3)
- C6orf118 (chromosome 6 open reading frame 118)
- CAMTA1 (calmodulin binding transcription activator 1)
- CCDC34P1 (coiled-coil domain containing 34 pseudogene 1)
- CDK5RAP2 (CDK5 regulatory subunit associated protein 2)
- CKS1BP5 (CDC28 protein kinase regulatory subunit 1B pseudogene 5)
- DNAJA1P4 (DnaJ heat shock protein family (Hsp40) member A1 pseudogene 4)
- DPH6-DT (DPH6 divergent transcript)
- EEF1A1P14 (eukaryotic translation elongation factor 1 alpha 1 pseudogene 14)
- EMX2OS (EMX2 opposite strand/antisense RNA)
- ENOX1 (ecto-NOX disulfide-thiol exchanger 1)
- ESRRG (estrogen related receptor gamma)
- FHIT (fragile histidine triad diadenosine triphosphatase)
- FRK (fyn related Src family tyrosine kinase)
- GNPATP (glyceronephosphate O-acyltransferase pseudogene)
- HSP90AB2P (heat shock protein 90 alpha family class B member 2, pseudogene)
- IGBP1P5 (IGBP1 pseudogene 5)
- ISCA1P3 (iron-sulfur cluster assembly 1 pseudogene 3)
- KCNT2 (potassium sodium-activated channel subfamily T member 2)
- KIAA1755 (KIAA1755)
- KIF2B (kinesin family member 2B)
- KLF12 (KLF transcription factor 12)
- LINC00924 (long independently transcribed non-coding RNA 924)
- LINC00971 (long independently transcribed non-coding RNA 971)
- LINC03103 (long independently transcribed non-coding RNA 3103)
- LMO4 (LIM domain only 4)
- LOC100506207 (uncharacterized LOC100506207)
- LOC100507073
- LOC101927998
- MIR147A (microRNA 147a)
- MIR2113 (microRNA 2113)
- MIR4275 (microRNA 4275)
- MIR4675 (microRNA 4675)
- MIR9-2HG (MIR9-2 host gene)
- MMS22L (MMS22 like, DNA repair protein)
- NEBL (nebulette)
- NPM1P22 (nucleophosmin 1 pseudogene 22)
- NR2F2-AS1 (NR2F2 antisense RNA 1)
- NRG3 (neuregulin 3)
- NXPH4 (neurexophilin 4)
- PKNOX2 (PBX/knotted 1 homeobox 2)
- PRR5L (proline rich 5 like)
- QKI (QKI, KH domain containing RNA binding)
- RBBP4P6 (RBBP4 pseudogene 6)
- RBFOX1 (RNA binding fox-1 homolog 1)
- RBFOX3 (RNA binding fox-1 homolog 3)
- RNA5SP102 (RNA, 5S ribosomal pseudogene 102)
- RNA5SP156 (RNA, 5S ribosomal pseudogene 156)
- RNU7-2P (RNA, U7 small nuclear 2 pseudogene)
- RNU7-51P (RNA, U7 small nuclear 51 pseudogene)
- RNY4P17 (RNY4 pseudogene 17)
- RPL23AP22 (ribosomal protein L23a pseudogene 22)
- RPL36AP10 (ribosomal protein L36a pseudogene 10)
- RPL36AP23 (ribosomal protein L36a pseudogene 23)
- RPL36AP40 (ribosomal protein L36a pseudogene 40)
- RPL5P17 (ribosomal protein L5 pseudogene 17)
- RPL6P5 (ribosomal protein L6 pseudogene 5)
- RPSAP53 (ribosomal protein SA pseudogene 53)
- SH3RF1 (SH3 domain containing ring finger 1)
- SNORD3P3 (small nucleolar RNA, C/D box 3 pseudogene 3)
- SNRPFP3 (small nuclear ribonucleoprotein polypeptide F pseudogene 3)
- SRRM4 (serine/arginine repetitive matrix 4)
- TMEM182 (transmembrane protein 182)
- TRIM44 (TRIM family member 44)
- TSHZ3 (teashirt zinc finger homeobox 3)
- YWHAZP2 (tyrosine 3-monooxygenase/tryptophan 5-monooxygenase activation protein zeta pseudogene 2)
- ZDHHC20P4 (ZDHHC20 pseudogene 4)
